Phenotype: Short nasal bridge
Species: Homo sapiens
Database: Human Phenotype Ontology gene annotations
Description: Decreased superior-inferior length of the nasal bridge, which is the saddle-shaped area that includes the nasal root and the lateral aspects of the nose.
Identifier: HP:0003194
Synonyms: Decreased length of bridge of nose; Decreased length of nasal bridge; Short bridge of nose
Parent terms: is a Abnormal nasal bridge morphology

Genes with this phenotype in their diseases (6):
- FGFR3 (fibroblast growth factor receptor 3): Achondroplasia (ORPHA:15, frequent)
- NOTCH3 (notch receptor 3): lateral meningocele syndrome (OMIM:130720)
- NR2F1 (nuclear receptor subfamily 2 group F member 1): Optic atrophy-intellectual disability syndrome (ORPHA:401777, occasional)
- POMGNT1 (protein O-linked mannose N-acetylglucosaminyltransferase 1 (beta 1,2-)): muscular dystrophy-dystroglycanopathy (congenital with brain and eye anomalies), type A3 (OMIM:253280, 2/2)
- TRPV6 (transient receptor potential cation channel subfamily V member 6): hyperparathyroidism, transient neonatal (OMIM:618188, 1/6)
- WDR26 (WD repeat domain 26): Skraban-Deardorff syndrome (OMIM:617616, 5/15)
